# ZNF519

Organism: Homo sapiens
Source: miEAA, NPInter precursor

microRNAs (4):
hsa-mir-150, hsa-mir-320a, hsa-mir-181c, hsa-mir-181d
